Organism: Homo sapiens
Source: Harmonizome dataset Reactome Pathways 2014
Set type: pathway

Genes (62):
ACTR1A, AKAP9, ALMS1, CCP110, CDK1, CDK5RAP2, CEP131, CEP135, CEP152, CEP164, CEP192, CEP250, CEP290, CEP41, CEP43, CEP57, CEP63, CEP70, CEP72, CEP76, CEP78, CETN2, CKAP5, CLASP1, CNTRL,
CPAP, CSNK1D, CSNK1E, DCTN1, DCTN2, DCTN3, DYNC1H1, DYNC1I2, DYNLL1, HAUS2, HSP90AA1, MAPRE1, NDE1, NEDD1, NEK2, NINL, ODF2, OFD1, PAFAH1B1, PCM1, PCNT, PLK1, PLK4, PPP2R1A, PRKACA,
PRKAR2B, SDCCAG8, SFI1, SSNA1, TUBA1A, TUBA4A, TUBB, TUBB4A, TUBB4B, TUBG1, YWHAE, YWHAG

Gene list: Loss of Nlp from mitotic centrosomes
Link: http://www.reactome.org/PathwayBrowser/#/R-HSA-380259
